Organism: Caenorhabditis elegans
Source: WormEnrichr
Each entry lists genes linked to a human disease.

unc-103, irk-1, irk-3, irk-2, kqt-3 (short QT syndrome(DOID:0050793))
irk-1, irk-3, npp-8, irk-2, kqt-3, shk-1 (familial atrial fibrillation(DOID:0050650))
hxk-3, irk-1, irk-3, irk-2, hxk-2, hxk-1 (permanent neonatal diabetes mellitus(DOID:0060639))
myo-3, kin-2, myo-5, unc-54, myo-6, myo-1, myo-2 (Carney complex(DOID:0050471))
spc-1, slc-25A18.2, slc-25A18.1, F21D5.5, kqt-1, unc-18, uncp-18 (infantile epileptic encephalopathy(DOID:2481))
myo-3, msra-1, myo-5, unc-54, myo-6, myo-1, myo-2 (inclusion body myositis(DOID:3429))
myo-3, myo-5, unc-54, myo-6, myo-1, myo-2 (scapuloperoneal myopathy(DOID:0060253))
myo-3, myo-5, unc-54, myo-6, mlck-1, myo-1, myo-2 (hypertrophic cardiomyopathy 1(DOID:0110307))
myo-3, myo-5, unc-54, myo-6, myo-1, myo-2 (dilated cardiomyopathy 1S(DOID:0110454))
myo-3, myo-5, unc-54, myo-6, myo-1, myo-2 (hypertrophic cardiomyopathy 14(DOID:0110320))
myo-3, myo-5, unc-54, myo-6, myo-1, myo-2 (distal muscular dystrophy(DOID:11720))
myo-3, myo-5, unc-54, myo-6, myo-1, myo-2 (dilated cardiomyopathy 1EE(DOID:0110453))
myo-3, myo-5, unc-54, myo-6, myo-1, myo-2 (atrial heart septal defect 3(DOID:0110108))
nrx-1, lin-2, nre-1, shn-1, sel-2, nlg-1, mef-2, mocs-1 (autism spectrum disorder(DOID:0060041))
tba-1, tba-2, tba-4, tba-7, tba-8, mec-12 (amyotrophic lateral sclerosis type 22(DOID:0060355))
sdhb-1, sdha-2, Y57A10A.29, sdha-1, mev-1, sdhd-1 (paraganglioma(DOID:0050773))
mrp-8, mrp-7, mrp-4, mrp-3, mrp-2, mrp-1 (Dubin-Johnson syndrome(DOID:12308))
mrp-8, mrp-7, mrp-4, mrp-3, sqv-6, mrp-2, mrp-1 (pseudoxanthoma elasticum(DOID:2738))
mrp-8, mrp-7, mrp-4, mrp-3, enpp-1, mrp-2, mrp-1, C27A7.3 (arterial calcification of infancy(DOID:0050644))
mrp-8, mrp-7, mrp-4, mrp-3, mrp-2, mrp-1 (oculocutaneous albinism(DOID:0050632))
mekk-3, nhr-2, nhr-25, Y39G8B.2, Y39G8B.1, nhr-91 (46 XY gonadal dysgenesis(DOID:14448))
nhr-64, nhr-69, nhr-14, nhr-35, nhr-49 (maturity-onset diabetes of the young type 1(DOID:0111099))
osm-9, ocr-2, ocr-3, ocr-1, ocr-4 (Charcot-Marie-Tooth disease axonal type 2C(DOID:0110182))
osm-9, ocr-2, ocr-3, ocr-1, ocr-4 (brachyolmia(DOID:0050690))
ccct-1, ZK686.3, wshc-4, taf-2, nsun-2, pgap-1, M18.6 (autosomal recessive non-syndromic intellectual disability(DOID:0060308))
utx-1, jmjd-3.3, jmjd-3.2, set-16, jmjd-3.1 (Kabuki syndrome(DOID:0060473))
pdha-1, pdhb-1, pdp-1, dlat-1, dlat-2 (pyruvate decarboxylase deficiency(DOID:3649))
cyp-25A2, cyp-25A3, cyp-25A1, cyp-25A6, cyp-25A4 (platelet-type bleeding disorder 14(DOID:0111047))
acox-1.5, acox-1.4, acox-1.6, acox-1.1, acox-1.3, acox-1.2 (peroxisomal acyl-CoA oxidase deficiency(DOID:0050797))
lipl-8, lipl-7, lipl-6, lipl-5, lipl-4, lipl-3, lipl-2, lipl-1 (autosomal recessive congenital ichthyosis 8(DOID:0060717))
ipla-3, ipla-2, ipla-5, ipla-4, C45B2.6, ipla-7 (neurodegeneration with brain iron accumulation 2a(DOID:0110735))
ipla-3, ipla-2, ipla-5, ipla-4, C45B2.6, ipla-7 (autosomal recessive Parkinson disease 14(DOID:0060900))
ipla-3, ipla-2, ipla-5, ipla-4, C45B2.6, ipla-7 (neurodegeneration with brain iron accumulation 2b(DOID:0110736))
W02B3.7, T07D3.4, T07A5.1, W02B3.4, Y22D7AL.11, lge-1 (Walker-Warburg syndrome(DOID:0050560))
W02B3.7, T07D3.4, T07A5.1, W02B3.4, Y22D7AL.11, lge-1 (muscular dystrophy-dystroglycanopathy(DOID:0050588))
sulp-8, sulp-2, sulp-3, sulp-4, sulp-5, sulp-6, sulp-7 (multiple epiphyseal dysplasia(DOID:12721))
sulp-8, sulp-2, sulp-3, sulp-4, sulp-5, sulp-6, sulp-7 (enlarged vestibular aqueduct(DOID:0050332))
sulp-8, sulp-2, sulp-3, sulp-4, sulp-5, sulp-6, sulp-7 (atelosteogenesis(DOID:0050648))
sulp-8, sulp-2, sulp-3, sulp-4, sulp-5, sulp-6, sulp-7 (diastrophic dysplasia(DOID:14687))
sulp-8, sulp-2, sulp-3, sulp-4, sulp-5, sulp-6, sulp-7 (Pendred Syndrome(DOID:0060744))

Collection: Human Diseases from WormBase 2018
